# re-entry into mitotic cell cycle (GO:0000320)

Organism: Mus musculus
Source: miEAA, GO Annotations indirect mature

microRNAs (34):
mmu-miR-9-5p, mmu-miR-466o-3p, mmu-miR-122-5p, mmu-miR-34a-5p, mmu-miR-16-5p, mmu-miR-466m-3p, mmu-miR-205-5p, mmu-miR-466q, mmu-miR-467f, mmu-miR-449a-5p, mmu-miR-195a-5p, mmu-miR-495-3p, mmu-miR-344-3p, mmu-miR-208b-3p, mmu-miR-208a-3p, mmu-miR-541-5p, mmu-miR-669c-3p, mmu-miR-669f-3p, mmu-miR-15a-5p, mmu-miR-451a, mmu-miR-155-5p, mmu-miR-1192, mmu-let-7c-5p, mmu-miR-709, mmu-miR-362-3p,
mmu-miR-329-3p, mmu-miR-466f-3p, mmu-miR-499-5p, mmu-miR-758-3p, mmu-miR-692, mmu-miR-1897-5p, mmu-miR-302a-3p, mmu-miR-129-5p, mmu-let-7b-5p
